# ER 23166858 ChIP-Seq MCF-7 Human

Organism: Homo sapiens
Source: Enrichr library ChEA 2022
Set type: target genes near binding peaks of a transcription factor in ChIP experiments
Resource: https://maayanlab.cloud/chea3/

Genes (695):
ABCB1, ABCB4, ABRA, ACAP2, ACHE, ACP6, ADAM22, ADAMTS9, ADCK1, AGAP4, AGTPBP1, AGTR1, AKAP1, AKAP9, ALG10, ALG10B, AMPD1, ANGPTL1, ANKFN1, ANKIB1, ANKRD20A1, ANKRD28, ANO1, ANP32D, ANP32E,
AP4B1, AP4E1, APCDD1L, API5, APOD, AQP11, ARHGEF17, ARHGEF18, ARMC10, ARPC1A, ARPC1B, ART3, ASB4, ASNS, ATG16L2, ATP13A3, ATP13A4, ATP13A5, ATP6V1G3, ATP8B4, ATXN7, ATXN7L1, AVL9, AVPR1A, B3GALT2,
B3GNT6, BAIAP2L1, BAZ1A, BBS9, BCAP29, BCAS1, BCAS2, BCL10, BCL2L15, BDH1, BET1, BHLHA15, BMP7, BMPER, BPY2C, BRI3, BRMS1L, BTBD6, CA14, CACNA1C, CACNA2D1, CACNG2, CADPS, CALCR, CARTPT,
CASD1, CASQ2, CASS4, CBLL1, CBLN4, CCR7, CD300LF, CD36, CDH13, CDHR3, CDK14, CDK18, CDK6, CDK8, CDYL2, CEBPB, CEP152, CFHR4, CFL2, CHD1L, CHD6, CHL1, CLDN12, CLDN15, CMIP,
CNBD1, CNTN3, CNTN6, CNTNAP4, COG3, COG5, COIL, COL1A2, COPS2, COX8C, CPSF4, CRBN, CRIP2, CROT, CSDE1, CTCFL, CTHRC1, CUEDC1, CUL2, CUX1, CWH43, CYB5B, CYP19A1, CYP24A1, CYP2E1,
CYP3A4, CYP3A5, CYP3A7, CYP51A1, DACT1, DAZAP2, DBF4, DCAF4L2, DCLRE1B, DCUN1D4, DDX20, DECR1, DEFB115, DEFB118, DENND2C, DHX32, DHX40, DIO2, DLD, DLG1, DLX5, DLX6, DMTF1, DMXL2, DNAJB9,
DNAJC2, DNAJC25, DOCK4, DOK5, DPF3, DPP7, DPY19L1, DPY19L2, DRC9, DSCAM, DSTYK, DTWD1, DUS4L, DUSP10, DUT, DUX4, DYNC1I1, DYNLL2, DYNLRB2, DYRK2, EDEM3, EDN3, EFCAB10, EFHB, EFR3A,
EID1, EMB, EMILIN3, ENOX1, ENSA, EPHA3, EPHB4, EPM2A, EPO, ESR1, ESRRG, EVL, EXT1, EYA2, FAM133B, FAM163A, FAM168A, FAM185A, FAM20B, FAM20C, FAM43A, FAM91A1, FANCC, FANK1, FBN1,
FBXO33, FBXO45, FCHSD2, FER1L6, FEZF2, FGF7, FIGNL2, FIS1, FOXN3, FOXP2, FRG1, FSCB, FSHB, FUT8, FYTTD1, FZD1, FZD2, GABPB1, GALC, GALK2, GALNT11, GALNTL5, GAS1, GATAD1, GDPD1,
GIGYF1, GINS2, GJA5, GK2, GLDC, GLDN, GLIS1, GMPS, GNAI1, GNAT3, GNG11, GOLGA6L6, GPATCH2, GPATCH8, GPHN, GPR101, GPR135, GPR149, GPR22, GPR52, GPR68, GPR85, GRHL2, GRIN1, GRM3,
GRM7, GTF2A1, GTPBP10, HAO1, HAS2, HBP1, HDC, HES1, HGF, HIPK1, HM13, HMGCS2, HRCT1, HRH1, HSBP1, HSD3B1, ICA1, IER5, IFRD1, IMMP2L, INF2, INPP5E, INSC, INTS4, IRF8,
IRS4, ISM2, KCNA4, KCNE3, KCNG1, KCNH5, KCNJ12, KCNT2, KCNV1, KCTD3, KCTD4, KHDRBS2, KIAA0040, KIAA1614, KIAA1958, KIF16B, KIF21B, KLF15, KLHDC4, KLHL38, KPNA7, KRIT1, KRT222, LAMB1, LAMB4,
LAMC1, LAMC2, LCOR, LDHAL6A, LDHC, LEO1, LGR6, LHFPL3, LIX1L, LMLN, LMTK2, LPAR1, LRFN5, LRIG3, LRP12, LRRC17, LRRC3B, LRRC4C, LRRIQ4, LRRN1, LRRN2, LRRN3, LSM3, LSM5, LTBP2,
LUZP2, LYSMD2, MACROD2, MAF, MAFB, MAGI2, MAGI3, MAPK6, MBIP, MC3R, MCL1, MFSD1, MIPOL1, MMP16, MOGAT2, MON2, MOSPD3, MPO, MRPL48, MRPS21, MRPS23, MSI2, MSX2, MTA1, MTA2,
MTSS1, MUC17, MUC20, MYC, MYL10, MYL12A, MYOM1, NACA2, NAMPT, NAPEPLD, NBN, NBPF14, NBPF15, NBPF4, NCALD, NCBP2, NCOA3, NDUFB9, NECAP2, NEU3, NFAT5, NFATC2, NFKBIA, NGF, NHLH2,
NLGN1, NMNAT2, NOG, NPDC1, NPHP4, NPTX2, NQO1, NR2C2, NR5A2, NRAS, NRCAM, NRXN3, NSMCE2, NTNG1, NUAK2, NUBPL, NUFIP1, OCIAD1, OCM2, OLFML3, OPA1, OR11H12, OR2AE1, OR2K2, OR4A47,
OR4D1, OSTF1, OTOL1, OTUD7B, OXNAD1, P2RY2, PAK2, PAPLN, PAX9, PBX3, PCDH20, PCK1, PCLO, PCTP, PCYT1A, PDE3A, PDK4, PDZK1, PEG10, PEX1, PFDN4, PHACTR3, PHTF1, PID1, PIK3CG,
PILRA, PLA2G4A, PLCG1, PLCL2, PLEKHG3, PLEKHO1, PMEPA1, PMPCB, PNPLA8, POLR2J2, POLR2J3, POLR3C, PON1, PON2, PON3, POP7, POTEH, POU5F1B, PPARG, PPIAL4C, PPIAL4G, PPM1A, PPM1E, PPP1R2, PPP1R3A,
PPP1R9A, PPP2R5C, PREX1, PRICKLE2, PRIM2, PRKAR2B, PRKCH, PRMT6, PRPF3, PRR11, PSMA6, PSMC2, PSMD6, PTCH1, PTGR1, PTPN22, PTPRG, PUS7, PVRIG, RAB6A, RABGAP1L, RAD18, RAD51C, RAE1, RALGAPA2,
RAP1A, RAP1B, RASA4, RASAL2, RBM38, RDH12, REG4, RELN, RELT, RFTN1, RGS1, RGS18, RGS6, RGS8, RHOJ, RIMS2, RINT1, RIPK2, RNF19A, RNF43, RNF7, RNFT1, ROBO1, RPRD2, RPS6KB1,
RPS6KC1, RPS6KL1, RPSA2, RRM2B, RSBN1, RSPO2, RUMY4, RUNDC3B, SAMD9, SAMD9L, SATB1, SCG3, SCPEP1, SEC16B, SEC22B, SEC23A, SECISBP2L, SEL1L, SEMA3A, SEMA3C, SEMA3D, SEMA3E, SEMA6D, SENP5, SERPINA1,
SERPINE1, SERPINH1, SH2B2, SHC4, SHE, SIAH3, SIKE1, SIPA1L1, SIX4, SIX6, SLC12A1, SLC12A9, SLC13A3, SLC16A7, SLC22A15, SLC24A4, SLC24A5, SLC25A13, SLC25A24, SLC25A30, SLC26A3, SLC26A4, SLC26A5, SLC27A2, SLC2A10,
SLC35F4, SLC39A9, SLC4A8, SLC8A3, SLCO5A1, SMAD4, SMURF1, SNTB1, SNTN, SNX16, SOAT1, SOX11, SPATA21, SPDYE2, SPO11, SPPL2A, SPRY3, SPTB, SQLE, SRI, SRPK2, SSH2, STAG3, STEAP1, STEAP2,
STEAP4, SULF2, SUPT4H1, SYCE1, SYCP1, SYNE2, SYNPR, SYPL1, SYT1, SYT6, TAC1, TANK, TARS2, TATDN1, TATDN2, TBC1D5, TBL1XR1, TDRD5, TECPR1, TERF2, TEX14, TEX2, TFAP2C, TFPI2, TFRC,
THAP5, THOC7, TIMP4, TJP2, TLR4, TM4SF19, TMEM126B, TMEM130, TMEM132B, TMEM168, TMEM17, TMEM183A, TMEM43, TMEM44, TMEM65, TMEM81, TMOD2, TMOD3, TNK2, TOP1, TOR3A, TP53RK, TP63, TRIB1, TRIM25,
TRIM33, TRIM37, TRIM56, TRPM7, TRRAP, TSHB, TSHZ2, TSPAN2, TTLL5, TYW2, UBE2E2, UBE2V1, UBE2V2, UBXN7, UCP3, UGCG, UGT2B4, USH2A, USP14, USP15, USP32, USP49, USP50, USP8, VAMP4,
VANGL1, VAPB, VASH1, VAV3, VCF2, VEZF1, VPS45, VSX2, WDR59, WDR89, WWOX, XKR3, YPEL2, ZAN, ZBED8L, ZBP1, ZBTB34, ZBTB43, ZC3H13, ZC3H18, ZCWPW2, ZDHHC19, ZDHHC24, ZFP36L1, ZFPM2,
ZHX2, ZIC1, ZKSCAN5, ZMYND8, ZNF217, ZNF277, ZNF483, ZNF507, ZNF572, ZNF595, ZNF639, ZNF644, ZNF655, ZNF697, ZNF716, ZNF717, ZNF718, ZNF789, ZNF804B, ZNF831

Study: PMID:23166858
